lung-associated mesenchyme development
Homo sapiens, miEAA, miRPathDB GO Biological process mature

microRNAs (1):
- hsa-miR-214-3p
